# antigen processing and presentation of peptide antigen via MHC class Ib

Organism: Homo sapiens
Source: Harmonizome dataset GO Biological Process Annotations 2025
Set type: biological process
Association: gene-biological process associations from curated gene annotations
Measurement: association by literature curation

The process in which an antigen-presenting cell expresses peptide antigen in association with an MHC class Ib protein complex on its cell surface. The peptide antigen may originate from an endogenous or exogenous protein. Class Ib here refers to non-classical class I molecules, such as those of the HLA-E family. (Gene Ontology, GO_0002428)

Genes (14):
AZGP1 HFE HLA-A HLA-B HLA-C HLA-E HLA-F HLA-G RAET1E RAET1G RAET1L ULBP1 ULBP2 ULBP3

Link: http://amigo.geneontology.org/amigo/term/GO:0002428
